# autosomal recessive Emery-Dreifuss muscular dystrophy 3

Organism: Rattus norvegicus
Source: Alliance of Genome Resources disease annotations
Evidence codes: IEA electronic annotation

An Emery-Dreifuss muscular dystrophy that has material basis in an autosomal recessive mutation of the LMNA gene on chromosome 1q22.

Associated genes (3):
- Lmna (lamin A/C): implicated via orthology, IEA based on LMNA (Hsa), LamC (Dme)
- Lmnb2 (lamin B2): implicated via orthology, IEA based on LamC (Dme)
- Lmnb1 (lamin B1): implicated via orthology, IEA based on LamC (Dme)

Identifier: DOID:0070248
Synonyms: atypical Emery-Dreifuss muscular dystrophy, autosomal recessive; EDMD3
Parent terms: is a autosomal recessive disease; is a Autosomal Emery-Dreifuss Muscular Dystrophy
